Organism: Homo sapiens
Source: Enrichr library lncHUB lncRNA Co-Expression
Set type: genes whose expression correlates most with the named gene across public RNA-seq samples
Resource: https://amp.pharm.mssm.edu/lnchub/

Genes (100):
- ACAP1 (ArfGAP with coiled-coil, ankyrin repeat and PH domains 1)
- ACSF3 (acyl-CoA synthetase family member 3)
- ADA (adenosine deaminase)
- ADAMTS17 (ADAM metallopeptidase with thrombospondin type 1 motif 17)
- APBB1IP (amyloid beta precursor protein binding family B member 1 interacting protein)
- ARHGAP15 (Rho GTPase activating protein 15)
- ARHGAP4 (Rho GTPase activating protein 4)
- ARL5C (ARF like GTPase 5C)
- ARPP21 (cAMP regulated phosphoprotein 21)
- ATP6AP1L (ATPase H+ transporting accessory protein 1 like (pseudogene))
- BCL11B (BCL11 transcription factor B)
- C12orf42 (chromosome 12 open reading frame 42)
- C17orf67 (chromosome 17 open reading frame 67)
- CARMIL2 (capping protein regulator and myosin 1 linker 2)
- CBFA2T3 (CBFA2/RUNX1 partner transcriptional co-repressor 3)
- CCR9 (C-C motif chemokine receptor 9)
- CD1A (CD1a molecule)
- CD1B (CD1b molecule)
- CD1C (CD1c molecule)
- CD1D (CD1d molecule)
- CD1E (CD1e molecule)
- CD2 (CD2 molecule)
- CD247 (CD247 molecule)
- CD3D (CD3 delta subunit of T-cell receptor complex)
- CD3E (CD3 epsilon subunit of T-cell receptor complex)
- CD3G (CD3 gamma subunit of T-cell receptor complex)
- CD6 (CD6 molecule)
- CD7 (CD7 molecule)
- CD8A (CD8 subunit alpha)
- CD8B (CD8 subunit beta)
- CD8B2 (CD8B family member 2)
- CDKN2D (cyclin dependent kinase inhibitor 2D)
- CEP128 (centrosomal protein 128)
- CERKL (CERK like autophagy regulator)
- CIB2 (calcium and integrin binding family member 2)
- CXorf65 (chromosome X open reading frame 65)
- DEF6 (DEF6 guanine nucleotide exchange factor)
- DNTT (DNA nucleotidylexotransferase)
- E2F2 (E2F transcription factor 2)
- ELOVL4 (ELOVL fatty acid elongase 4)
- EPHB6 (EPH receptor B6)
- FAM240C (family with sequence similarity 240 member C)
- FAM78A (family with sequence similarity 78 member A)
- FBXL12 (F-box and leucine rich repeat protein 12)
- FLT3LG (fms related receptor tyrosine kinase 3 ligand)
- GMFG (glia maturation factor gamma)
- GPSM3 (G protein signaling modulator 3)
- GRAP2 (GRB2 related adaptor protein 2)
- H1-10 (H1.10 linker histone)
- HMGB2 (high mobility group box 2)
- LAT (linker for activation of T cells)
- LCK (LCK proto-oncogene, Src family tyrosine kinase)
- LEF1 (lymphoid enhancer binding factor 1)
- LIMD2 (LIM domain containing 2)
- LTB (lymphotoxin beta)
- MTRFR (mitochondrial translation release factor in rescue)
- MZB1 (marginal zone B and B1 cell specific protein)
- NAT14 (N-acetyltransferase 14 (putative))
- NFATC3 (nuclear factor of activated T cells 3)
- OR10R2 (olfactory receptor family 10 subfamily R member 2)
- PITPNM2 (phosphatidylinositol transfer protein membrane associated 2)
- PPP2R3B (protein phosphatase 2 regulatory subunit B''beta)
- PRMT7 (protein arginine methyltransferase 7)
- PSMB11 (proteasome subunit beta 11)
- PTCRA (pre T cell antigen receptor alpha)
- PTPN7 (protein tyrosine phosphatase non-receptor type 7)
- PTPRCAP (protein tyrosine phosphatase receptor type C associated protein)
- PVRIG (PVR related immunoglobulin domain containing)
- RAC2 (Rac family small GTPase 2)
- RAG1 (recombination activating 1)
- RAG2 (recombination activating 2)
- RASAL3 (RAS protein activator like 3)
- RNASEH2B (ribonuclease H2 subunit B)
- SASH3 (SAM and SH3 domain containing 3)
- SATB1 (SATB homeobox 1)
- SEPTIN1 (septin 1)
- SEPTIN6 (septin 6)
- SH2D1A (SH2 domain containing 1A)
- SH2D7 (SH2 domain containing 7)
- SH3TC1 (SH3 domain and tetratricopeptide repeats 1)
- SIT1 (signaling threshold regulating transmembrane adaptor 1)
- SLAMF1 (signaling lymphocytic activation molecule family member 1)
- SMPD3 (sphingomyelin phosphodiesterase 3)
- STAG3 (STAG3 cohesin complex component)
- STK11IP (serine/threonine kinase 11 interacting protein)
- STMN1 (stathmin 1)
- TBATA (thymus, brain and testes associated)
- TBC1D10C (TBC1 domain family member 10C)
- TCF7 (transcription factor 7)
- TESPA1 (thymocyte expressed, positive selection associated 1)
- TFDP2 (transcription factor Dp-2)
- THEMIS (thymocyte selection associated)
- TMEM131L (transmembrane 131 like)
- TMIGD2 (transmembrane and immunoglobulin domain containing 2)
- TRAF3IP3 (TRAF3 interacting protein 3)
- TRAT1 (T cell receptor associated transmembrane adaptor 1)
- UBASH3A (ubiquitin associated and SH3 domain containing A)
- USP20 (ubiquitin specific peptidase 20)
- VAV1 (vav guanine nucleotide exchange factor 1)
- ZAP70 (zeta chain of T cell receptor associated protein kinase 70)

Gene list: CACNA1C-AS2
